Organism: Pseudomonas aeruginosa PAO1
Source: Gene Ontology annotations
Aspect: cellular component
Evidence codes: IBA biological aspect of ancestor; IDA direct assay; IEA electronic annotation

Genes annotated directly (2):
- czcB (resistance-nodulation-cell division (RND) divalent metal cation efflux membrane fusion protein CzcB): is active in, IBA
- PA5134 (carboxyl-terminal protease): located in, IDA PMID:21204920

Genes annotated directly: located in, IEA (14):
fepB icmP PA0156 PA0157 PA0314 PA0667 PA0953 PA2477 PA3190 PA3383 PA4372 PA4591 PA5076 PA5153

Further genes annotated to more specific terms (211):
alg44 algE algK amiA amiB ampC ampD ampDh2 ampDh3 ampG ansB aotJ aprF bamD bglX blc braC ccmG cupA2 cupA3 cupA5 cupB2 cupB3 cupB4 cupC2
cupC3 cysP czcC dsbA dsbC dsbG eco estA exaA exsB fecA femA fiuA flgH flgI foxA fptA fpvA fpvB hasR hisJ kdsA lolA lppL lptF
mliC mrcB mucB nqrE omlA opmD opmQ opr86 oprB oprC oprD oprF oprH oprI oprJ oprL oprM oprN oprO oprP ostA PA0040 PA0045 PA0151 PA0165
PA0190 PA0192 PA0203 PA0222 PA0234 PA0295 PA0323 PA0434 PA0499 PA0602 PA0604 PA0683 PA0685 PA0781 PA0788 PA0833 PA0884 PA0938 PA0974 PA1041 PA1053 PA1238 PA1260 PA1271 PA1288
PA1302 PA1322 PA1342 PA1365 PA1382 PA1410 PA1613 PA1764 PA1810 PA1811 PA1875 PA1922 PA1951 PA2057 PA2058 PA2070 PA2089 PA2204 PA2289 PA2335 PA2377 PA2463 PA2525 PA2543 PA2590
PA2592 PA2633 PA2711 PA2783 PA2837 PA2865 PA2900 PA2911 PA3205 PA3250 PA3268 PA3404 PA3521 PA3623 PA3750 PA3764 PA3768 PA3800 PA3865 PA3894 PA3988 PA4000 PA4144 PA4156 PA4195
PA4218 PA4423 PA4459 PA4460 PA4496 PA4497 PA4500 PA4502 PA4514 PA4589 PA4592 PA4616 PA4624 PA4651 PA4652 PA4668 PA4675 PA4837 PA4897 PA4913 PA4924 PA4974 PA4985 PA5052 PA5078
PA5082 PA5158 PA5167 PA5317 pagL pcoB pfeA phuR pilF pilQ pirA plpD ponA potD ppiA prc pscC pscJ pslD pvdN rbsB sbp sdsA1 spuD spuE
surA tesA tonB tonB2 tonB3 wzx wzy xcpQ xcpY xqhA yfiB

GO term: cell envelope
An envelope that surrounds a bacterial cell and includes the cytoplasmic membrane and everything external, encompassing the periplasmic space, cell wall, and outer membrane if present.
Identifier: GO:0030313
Parent terms: is a cellular anatomical structure
Child terms with annotated genes: Gram-negative-bacterium-type cell wall (13); cell outer membrane (118); outer membrane-bounded periplasmic space (86)
